Disease: myopathy with myalgia, increased serum creatine kinase, and with or without episodic rhabdomyolysis 2
Species: Rattus norvegicus
Database: Rat Genome Database disease ontology annotations
Description: A muscular disease characterized by myalgia, muscle cramps, exercise intolerance, and increased serum creatine kinase with onset between the first and fourth decades of life that has material basis in heterozygous mutation in the DTNA gene on chromosome 18q12.
Identifier: DOID:0061184
Synonyms: MMCKR2
Parent terms: is a autosomal dominant disease; is a Myopathy with myalgia, increased serum creatine kinase, and with or without episodic rhabdomyolysis
Evidence codes: ISO sequence orthology

Genes annotated directly (1):
- Dtna (dystrobrevin, alpha): ISO from OMIM; ISO from ClinVar PMID:23861362
